Organism: Homo sapiens
Source: KEA3, STRING.bind library
Content: physical partners from STRING

Interacting proteins (62):
ACVRL1, RXRA, IGDCC3, BMP4, INHBA, PDZD2, BMPR2, BMPR1B, BIRC6, SMAD4, SMAD2, WWP2, PLEKHB1, BMPR1A, FKBP1B, BMP2, PARD3, MAGI3, THRB, KIAA1614, RHOB, LNX1, WWP1, SMAD9, SGK3,
SMAD6, PATJ, CDH5, RHOA, FBXW7, DLG5, A1BG-AS1, SMAD1, GRID2IP, NEDD4L, PARD6B, SMAD7, PARD6G, TGFBR2, INHBB, ACVR2A, TGFB1, ACVR1C, ITCH, TGFBR1, SMAD5, CASK, FKBP1C, FKBP1A, PARD6A,
AMH, SMURF1, BMP7, VDR, RHOC, SMAD3, PARD3B, AMHR2, ACVR2B, ACVR1B, SMURF2, NEDD4

Kinase: ACVR1 (activin A receptor type 1)
